Organism: Drosophila melanogaster
Source: Alliance of Genome Resources disease annotations
Evidence codes: IEA electronic annotation

Associated genes (1):
- zip (zipper): implicated via orthology, IEA based on MYH14 (Hsa)

Disease: autosomal dominant nonsyndromic deafness 4A
An autosomal dominant nonsyndromic deafness that is characterized by postlingual onset with flat or gently sloping hearing audioprofiles and has material basis in mutation in the MYH14 gene on chromosome 19q13.33.
Identifier: DOID:0110573
Synonyms: autosomal dominant deafness 4A; AUTOSOMAL DOMINANT NONSYNDROMIC HEARING LOSS 4A; DFNA4A
Parent terms: is a autosomal dominant nonsyndromic deafness
